CYBA
Homo sapiens, Harmonizome dataset Pathway Commons Protein-Protein Interactions

cytochrome b-245, alpha polypeptide. Cytochrome b is comprised of a light chain (alpha) and a heavy chain (beta). This gene encodes the light, alpha subunit which has been proposed as a primary component of the microbicidal oxidase system of phagocytes. Mutations in this gene are associated with autosomal recessive chronic granulomatous disease (CGD), that is characterized by the failure of activated phagocytes to generate superoxide, which is important for the microbicidal activity of these cells. [provided by RefSeq, Jul 2008] (NCBI Entrez Gene Database, 1535)

Link: http://www.ncbi.nlm.nih.gov/gene/1535
Set type: interacting protein
Association: protein-protein associations from low-throughput or high-throughput protein-protein interaction data
Measurement: association by data aggregation

Genes (330):
FLNA, BUB1, ACACA, RUNX2, CSMD2, WIPF1, LBX2, DYNC1LI1, LRP1B, TUBB6, ZNF106, TUFM, NCF4, ALPK3, RRM1, PRKAR1B, MCTP2, JUN, SIPA1L3, EP400, XKRX, ATP6V1D, TMPRSS11A, HK1, XYLT1,
RAG1, ABRA, PRG4, PSMA3, NOX1, NOMO2, TPH1, UBTF, LIMS1, BPTF, H1-1, SNRPF, PPP2R3B, KMT2A, KANK2, CYBB, RALGAPA1, AJAP1, PREX2, IL1B, BRD10, H2BC14, AGK, CEP170, RBFOX2,
POLR3A, NRDC, RIMS2, SACS, IGF2BP2, PRR11, CNOT11, RUNX1, ZC3H7B, SHANK2, MCF2L2, RAC1, USP48, EHHADH, USP10, PLA2G4A, RBM10, SUCLG2, AHNAK, RBM39, CBFB, TEX2, DHX58, TUBB3, HIRA,
ACTC1, HNRNPC, MYO1D, KIF12, SNX19, PDHA2, PDS5B, MIDEAS, PRKCD, SNRPD2, MED12L, RPS2, AP4B1, RPS21, GABRR1, TNS2, MRTFA, PKM, CTBP1, H3-3A, ABCB1, RCHY1, ZNF740, SMYD4, MAGEB10,
PCBP2, BAHCC1, TDG, PPIP5K2, MFHAS1, FOSL2, TRADD, DENND3, CLSTN1, DDX24, ZNF703, ZNF586, TBL2, DDX51, PHF20, CPSF2, H2AZ1, CEP55, FAF2, TNR, SERPINH1, ETV6, FRMPD4, ZNF541, CDC26,
NPR1, ZBTB18, RPS27L, LUZP1, MAP7D1, TMEM131L, ERP44, PGD, SDF4, MUC5AC, RRP1B, SMTN, BICRA, ZZEF1, ARID5B, HCFC2, MRPL14, C4A, NPC1L1, MYO18A, AGPAT1, MAP1A, CENPV, CALCOCO2, PTBP1,
TRPM1, TRABD2A, GTF3C4, PML, ATP5F1C, FANCM, CDC42EP1, POP4, ATM, HSD17B4, ERBIN, SUCLG1, TPP1, YAF2, FRMD6, ARFGAP1, RPP30, MIB1, KIF20B, FN1, PSMD2, MRGBP, MAP3K1, SGO2, WDFY3,
NUP98, TAF1, DACT1, PPA2, CAVIN3, PLOD2, TRAK1, SBNO2, MTRF1, LGALS1, NCOR1, NCF2, FZR1, CNTN5, MUC3A, DNAJB12, PFDN2, RPL26L1, HADHB, CTR9, FAM117B, AIFM2, KLF10, DENND6B, OBSCN,
TXN, UBA52, UPF2, RBFA, INSM1, MAX, HSPB1, HOXB5, CLEC11A, PITX2, ANLN, MAP3K5, FOXC2, ACACB, VHL, TENM2, SQOR, KCNG3, NAIP, DUSP15, SEC11C, LGALS7B, TNFRSF18, ZBTB40, NAV3,
MDFI, KALRN, ZC3H18, RPS16, DPM1, NCF1, SPATA31H1, LOX, EPC1, SMARCA5, DDX47, RPRD2, PDLIM4, NCOR2, NOXO1, H2AC4, MAST4, CALD1, MYC, GSK3B, RAB11FIP5, ABCA9, HOXA10, UBA1, PSMC1,
KARS1, FASTKD1, CDK5RAP2, TUBA4A, FERMT3, MATN4, ZFHX3, DNAH8, LCN12, SH3RF1, ST6GALNAC6, CSF1, PRKCA, GEMIN5, USP36, MAGI1, CCM2L, CPT1A, GPR158, UBC, CYP2U1, EXOSC1, ABCA1, POLG, SYNE1,
ELFN1, CACNA1G, IMMT, SLC25A10, SAMD9L, SMC6, NOXA1, ADNP, KIAA0319, ETV3, AHNAK2, PRRC2A, TRRAP, RAD50, CHAF1B, CDV3, SDHA, PADI2, ARID4B, QPCTL, OPHN1, DIP2B, PHF6, NFIL3, ADAMTS20,
FZD10, BRWD1, PLEKHH1, ARG1, MAP3K7, TRAP1, CNOT4, CKAP4, UQCRFS1, CFAP91, OTUD4, ZNF354B, TNPO1, MCM4, ITGAL, NPTX2, SETX, TNFRSF1A, CROCC, IL16, PALD1, RFX7, RFK, CFL1, SHE,
ATP5PO, DIRAS2, TAF2, GFPT1, DYNLRB1
